microRNA set: Ptf1a related regulatory pathway
Species: Mus musculus
Database: miEAA, miRPathDB WikiPathways mature

microRNAs (6):
mmu-miR-133a-5p, mmu-miR-146a-3p, mmu-miR-146a-5p, mmu-miR-146b-5p, mmu-miR-203-5p, mmu-miR-34a-3p
